Organism: Rattus norvegicus
Source: Rat Genome Database disease ontology annotations
Evidence codes: ISO sequence orthology

Genes annotated directly (2):
- Amh (anti-Mullerian hormone): ISO from ClinVar PMID:25741868
- Poc1b (POC1 centriolar protein B): ISO from ClinVar; ISO from OMIM

Disease: cone-rod dystrophy 20
A cone-rod dystrophy that has material basis in homozygous or compound heterozygous mutation in the POC1B gene on chromosome 12q21.
Identifier: DOID:0111026
Synonyms: CORD 20; CORD20; POC1B-RELATED CONDITION; POC1B-RELATED DISORDERS
Parent terms: is a cone-rod dystrophy; is a retinitis pigmentosa
